# 18927283-Table2a

Organism: Homo sapiens
Source: Harmonizome dataset GeneSigDB Published Gene Signatures
Set type: PubMedID
Association: gene-PubMedID associations by PubMedID of publication reporting gene signature
Measurement: association by data aggregation

Genes (23):
- SCRN1 (secernin 1)
- TFF1 (trefoil factor 1)
- MMP1 (matrix metallopeptidase 1)
- ANPEP (alanyl aminopeptidase, membrane)
- HPGD (15-hydroxyprostaglandin dehydrogenase)
- TOP2A (DNA topoisomerase II alpha)
- MMP12 (matrix metallopeptidase 12)
- H2AC11 (H2A clustered histone 11)
- LCN2 (lipocalin 2)
- MDC1 (mediator of DNA damage checkpoint 1)
- FABP1 (fatty acid binding protein 1)
- HSD17B2 (hydroxysteroid 17-beta dehydrogenase 2)
- PPP2CB (protein phosphatase 2 catalytic subunit beta)
- FPR1 (formyl peptide receptor 1)
- PTPN7 (protein tyrosine phosphatase non-receptor type 7)
- FIGNL1 (fidgetin like 1)
- TIAL1 (TIA1 cytotoxic granule associated RNA binding protein like 1)
- ALDOB (aldolase, fructose-bisphosphate B)
- S100A9 (S100 calcium binding protein A9)
- C3 (complement C3)
- CAMK2N1 (calcium/calmodulin dependent protein kinase II inhibitor 1)
- MEP1A (meprin A subunit alpha)
- MCM10 (minichromosome maintenance 10 replication initiation factor)

Study: PMID:18927283
Link: http://genesigdb.org/genesigdb/signaturedetail.jsp?signatureId=18927283-Table2a
